Organism: Rattus norvegicus
Source: Gene Ontology annotations
Aspect: molecular function
Evidence codes: IBA biological aspect of ancestor; IEA electronic annotation; ISO sequence orthology

Genes annotated directly (3):
- Ctbp2 (C-terminal binding protein 2): enables, IEA; ISO
- Rimbp2 (RIMS binding protein 2): enables, ISO
- Rims3 (regulating synaptic membrane exocytosis 3): enables, IBA

Genes annotated directly: enables, IBA; ISO (6):
Bsn, Erc1, Erc2, Pclo, Rims1, Rims2

GO term: structural constituent of presynaptic active zone
The action of a molecule that contributes to the structural integrity of a presynaptic active zone.
Identifier: GO:0098882
Synonyms: structural constituent of active zone
Parent terms: is a structural constituent of synapse
